Organism: Homo sapiens
Source: miEAA, MNDR precursor

microRNAs (12):
- hsa-mir-1184-1
- hsa-mir-124-2
- hsa-mir-124-3
- hsa-mir-151a
- hsa-mir-1972-1
- hsa-mir-203a
- hsa-mir-371a
- hsa-mir-451a
- hsa-mir-486-1
- hsa-mir-509-1
- hsa-mir-663a
- hsa-mir-664a

microRNA set: Gastrointestinal Neoplasms
